Organism: Schizosaccharomyces pombe
Source: PomBase single-locus phenotype annotations

Genes whose perturbation gives this phenotype (1):
- caf1 (CCR4-NOT core DEDD family RNase subunit Caf1): caf1-D53A,E55A (amino_acid_mutation, Not assayed or wild type, cell growth assay) PMID:39761853

Phenotype: normal growth on ethylenediaminetetraacetic acid
A phenotype in which vegetative cell population growth is normal (i.e. indistinguishable from wild type) in a medium containing ethylenediaminetetraacetic acid.
Identifier: FYPO:0008442
Synonyms: normal growth on EDTA
Parent terms: is a normal vegetative cell population growth
